Gene list: stem cell maintenance
Species: Homo sapiens
Database: Harmonizome dataset GO Biological Process Annotations 2015
Description: The process by which an organism or tissue maintains a population of stem cells of a single type. This can be achieved by a number of mechanisms: stem cell asymmetric division maintains stem cell numbers; stem cell symmetric division increases them; maintenance of a stem cell niche maintains the conditions for commitment to the stem cell fate for some types of stem cell; stem cells may arise de novo from other cell types. (Gene Ontology, GO_0019827)
Link: http://amigo.geneontology.org/amigo/term/GO:0019827
Set type: biological process

Genes (134):
APC, ASCL2, ASPM, BCL9, BCL9L, BMPR1A, BRAF, CDC73, CDH2, CDX2, CREBBP, CRIPTO, CTNNB1, CTR9, CUL4A, DICER1, DIS3L2, DLL1, DPPA2, EOMES, EPAS1, EPHA1, ESRRB, FGF10, FGF2,
FGF4, FGFR3, FOXD3, FOXO1, FOXO3, FZD7, GATA2, HES1, HES5, HOOK3, JAG1, KAT6A, KIT, KLF10, KLF4, LDB1, LDB2, LEO1, LIF, LIG4, LIN28A, LRP5, MED10, MED12, MED14,
MED15, MED17, MED21, MED24, MED27, MED28, MED30, MED7, METTL14, METTL3, MMP24, MTF2, NANOG, NANOS2, NIPBL, NKAP, NODAL, NOG, NOTCH1, NOTCH2, NR2E1, PADI4, PAF1, PBX1, PCM1,
PIWIL2, PLA2G2A, POFUT3, POLR2A, POLR2B, POLR2C, POLR2D, POLR2E, POLR2F, POLR2G, POLR2H, POLR2I, POLR2J, POLR2K, POLR2L, POU5F1, PRDM14, PRDM16, PROX1, RAF1, RBPJ, RIF1, RTF1, SALL4, SCT,
SETD1A, SFRP1, SIX2, SKI, SMAD2, SMAD4, SMARCA4, SMC1A, SMC3, SOX2, SOX4, SOX9, SPI1, SRRT, SS18, STAG2, STAT3, TBX3, TCF7L1, TCF7L2, TCL1A, TET1, TFAP2C, TUT4, VANGL2,
VPS72, WNT7A, WNT9B, YAP1, ZFP36L2, ZHX2, ZIC3, ZNF358, ZSCAN10
